Organism: Homo sapiens
Source: KEA3, PhosphoNetworks.rawKSI library
Content: substrates found on protein microarrays (PhosphoNetworks)

Substrates (92):
- AKT3 (AKT serine/threonine kinase 3)
- ARHGAP20 (Rho GTPase activating protein 20)
- AURKC (aurora kinase C)
- CAMKK1 (calcium/calmodulin dependent protein kinase kinase 1)
- CDK2AP1 (cyclin dependent kinase 2 associated protein 1)
- CHGB (chromogranin B)
- CNOT6 (CCR4-NOT transcription complex subunit 6)
- COPS6 (COP9 signalosome subunit 6)
- CSNK2B (casein kinase 2 beta)
- CSRP1 (cysteine and glycine rich protein 1)
- CSRP3 (cysteine and glycine rich protein 3)
- DDX39A (DExD-box helicase 39A)
- DHX29 (DExH-box helicase 29)
- DNAJB2 (DnaJ heat shock protein family (Hsp40) member B2)
- DSE (dermatan sulfate epimerase)
- EIF2AK2 (eukaryotic translation initiation factor 2 alpha kinase 2)
- EIF4B (eukaryotic translation initiation factor 4B)
- EIF5B (eukaryotic translation initiation factor 5B)
- EP400 (E1A binding protein p400)
- ERAL1 (Era like 12S mitochondrial rRNA chaperone 1)
- ETS1 (ETS proto-oncogene 1, transcription factor)
- ETV7 (ETS variant transcription factor 7)
- FAM110D (family with sequence similarity 110 member D)
- FGR (FGR proto-oncogene, Src family tyrosine kinase)
- FOXN3 (forkhead box N3)
- FOXP4 (forkhead box P4)
- GLE1 (GLE1 RNA export mediator)
- GPBP1L1 (GC-rich promoter binding protein 1 like 1)
- GRK5 (G protein-coupled receptor kinase 5)
- HHAT (hedgehog acyltransferase)
- HLCS (holocarboxylase synthetase)
- IRF3 (interferon regulatory factor 3)
- KCNIP1 (potassium voltage-gated channel interacting protein 1)
- KHNYN (KH and NYN domain containing)
- LIG1 (DNA ligase 1)
- MAGEA12 (MAGE family member A12)
- MAGEA9 (MAGE family member A9)
- MAPK7 (mitogen-activated protein kinase 7)
- MBNL3 (muscleblind like splicing regulator 3)
- MDFI (MyoD family inhibitor)
- MDM4 (MDM4 regulator of p53)
- MECOM (MDS1 and EVI1 complex locus)
- MED28 (mediator complex subunit 28)
- MITF (melanocyte inducing transcription factor)
- MLX (MAX dimerization protein MLX)
- MTA1 (metastasis associated 1)
- MXD1 (MAX dimerization protein 1)
- MYRF (myelin regulatory factor)
- NABP1 (nucleic acid binding protein 1)
- NANOS1 (nanos C2HC-type zinc finger 1)
- NFATC4 (nuclear factor of activated T cells 4)
- NOC2L (NOC2 like nucleolar associated transcriptional repressor)
- NOL7 (nucleolar protein 7)
- NUCLEOLIN (nucleolin multifunctional protein)
- NUP107 (nucleoporin 107)
- NUP133 (nucleoporin 133)
- OLIG3 (oligodendrocyte transcription factor 3)
- OTUD7B (OTU deubiquitinase 7B)
- PAGE4 (PAGE family member 4)
- PDS5A (PDS5 cohesin associated factor A)
- PGM1 (phosphoglucomutase 1)
- PMS2P3 (PMS1 homolog 2, mismatch repair system component pseudogene 3)
- PRNP (prion protein (Kanno blood group))
- PUM1 (pumilio RNA binding family member 1)
- RET (ret proto-oncogene)
- RO60 (Ro60, Y RNA binding protein)
- SHC3 (SHC adaptor protein 3)
- SMARCC2 (SWI/SNF related BAF chromatin remodeling complex subunit C2)
- SMYD5 (SMYD family member 5)
- SRSF6 (serine and arginine rich splicing factor 6)
- SSBP4 (single stranded DNA binding protein 4)
- SSX4 (SSX family member 4)
- SUB1 (SUB1 regulator of transcription)
- TAF6 (TATA-box binding protein associated factor 6)
- TEAD1 (TEA domain transcription factor 1)
- TERF2IP (TERF2 interacting protein)
- TREX1 (three prime repair exonuclease 1)
- UHMK1 (U2AF homology motif kinase 1)
- UTP18 (UTP18 small subunit processome component)
- VHL (von Hippel-Lindau tumor suppressor)
- WDR45B (WD repeat domain 45B)
- WWP1 (WW domain containing E3 ubiquitin protein ligase 1)
- XPA (XPA, DNA damage recognition and repair factor)
- XRCC4 (X-ray repair cross complementing 4)
- ZCCHC8 (zinc finger CCHC-type containing 8)
- ZDHHC11 (zDHHC palmitoyltransferase 11)
- ZHX1 (zinc fingers and homeoboxes 1)
- ZNF160 (zinc finger protein 160)
- ZNF496 (zinc finger protein 496)
- ZNF502 (zinc finger protein 502)
- ZNF610 (zinc finger protein 610)
- ZYX (zyxin)

Kinase: ADCK1 (aarF domain containing kinase 1)
